microRNA set: insulin-responsive compartment (GO:0032593)
Species: Rattus norvegicus
Database: miEAA, GO Annotations indirect mature

microRNAs (2):
- rno-miR-133b-3p
- rno-miR-133a-3p
